IFFO2
Homo sapiens, miEAA, miRTarBase mature

microRNAs (51):
- hsa-miR-103b
- hsa-miR-1224-5p
- hsa-miR-149-3p
- hsa-miR-1827
- hsa-miR-184
- hsa-miR-185-5p
- hsa-miR-192-3p
- hsa-miR-205-3p
- hsa-miR-218-5p
- hsa-miR-223-5p
- hsa-miR-23a-5p
- hsa-miR-23b-5p
- hsa-miR-3165
- hsa-miR-320a-3p
- hsa-miR-323a-3p
- hsa-miR-3616-3p
- hsa-miR-3651
- hsa-miR-3665
- hsa-miR-3926
- hsa-miR-3945
- hsa-miR-4306
- hsa-miR-4506
- hsa-miR-4514
- hsa-miR-4641
- hsa-miR-4644
- hsa-miR-4648
- hsa-miR-4692
- hsa-miR-4728-5p
- hsa-miR-4743-5p
- hsa-miR-4751
- hsa-miR-4761-3p
- hsa-miR-4776-3p
- hsa-miR-497-3p
- hsa-miR-5003-5p
- hsa-miR-5004-5p
- hsa-miR-513b-5p
- hsa-miR-5192
- hsa-miR-548s
- hsa-miR-574-5p
- hsa-miR-6081
- hsa-miR-6089
- hsa-miR-6785-5p
- hsa-miR-6808-5p
- hsa-miR-6867-5p
- hsa-miR-6880-5p
- hsa-miR-6883-5p
- hsa-miR-6893-5p
- hsa-miR-711
- hsa-miR-8071
- hsa-miR-92b-5p
- hsa-miR-940
